# dephospho-CoA kinase activity

Organism: Schizosaccharomyces pombe
Source: Gene Ontology annotations
Aspect: molecular function
Evidence codes: IBA biological aspect of ancestor; IEA electronic annotation

Catalysis of the reaction: 3'-dephospho-CoA + ATP = ADP + CoA + 2 H+.

Genes annotated directly (2):
- cab4 (cytidylyltransferase): enables, IBA
- cab5 (dephospho-CoA kinase): enables, IEA; IBA

Identifier: GO:0004140
Parent terms: is a kinase activity; is a phosphotransferase activity, alcohol group as acceptor
